# DIGESTIVE GLAND

Organism: Homo sapiens
Source: Enrichr library TISSUES Experimental 2025
Set type: genes or proteins expressed in a tissue or cell type
Resource: https://tissues.jensenlab.org/Search

Genes (931):
AADACL2, AANAT, AARS1, AASS, ABCB11, ABCG4, ABHD16A, ABRA, ACAA1, ACBD5, ACO2, ACOX2, ACSL1, ACSM5, ADAD1, ADAMTS14, ADAMTS20, ADAMTSL5, ADGRB1, ADGRD2, ADGRF4, ADGRG4, ADH1B, ADH6, ADIG,
ADIPOR1, AFF3, AGBL1, AGRN, AGTR2, AHCY, AIFM1, AIRE, AJAP1, AK3, ALDH1L1, ALDH1L2, ALDH2, ALDH4A1, ALDH5A1, ALDH6A1, ALDH9A1, ALDOB, ALKAL1, AMTN, AMY1A, AMY1B, AMY1C, AMY2B, AMZ1,
ANHX, ANKRD13B, ANKRD33B, ANKRD34B, ANKRD60, ANPEP, ANXA2R, ANXA4, ANXA7, APMAP, APOA5, APOB, APOE, APOL5, ARCN1, ARHGAP40, ARHGDIB, ARHGEF15, ARRDC4, ASB11, ASB12, ASB15, ASGR1, ASL, ASMT,
ASTL, ATF5, ATP13A2, ATP13A5, ATP1B1, ATP1B4, ATP5F1A, ATP5PD, ATRAID, B3GNT9, BAIAP2L2, BARHL1, BDKRB1, BEST2, BFSP2, BHLHA9, BHMT, BHMT2, BIRC7, BLM, BLVRB, BMP3, BORA, BPIFB6, BRINP1,
BTG1, C1QL3, C1S, C4A, C4B, CA10, CABP1, CABP5, CACNG1, CACNG7, CALHM3, CANX, CAPNS1, CARD14, CARTPT, CASP5, CATSPERG, CATSPERH, CBR4, CC2D2B, CCDC15, CCDC185, CCDC40, CCDC42, CCDC89,
CCIN, CCL16, CCL20, CCL3, CCNG1, CCNJL, CCR9, CCT4, CCT7, CD163, CDC14A, CDC25A, CDC25C, CDCA4, CDCA7, CDHR4, CDHR5, CEL, CENPI, CES1, CFAP206, CFAP299, CFAP65, CHGA, CHI3L2,
CHP2, CHRNA1, CIB4, CILP2, CIMIP4, CKM, CLDN8, CLIC1, CLPSL1, CLRN1, CLVS1, CLXN, CNPY1, CNTN6, COL19A1, COL20A1, COMT, COPB2, CORO6, COX4I1, COX7B, CPB1, CRB2, CRHR2, CRISPLD1,
CRLS1, CRYGN, CSF3, CST8, CTSD, CUZD1, CXCL8, CXCR1, CYB5A, CYLC1, CYP24A1, CYP2C8, CYP2C9, CYP3A4, CYP8B1, DACH2, DBI, DCAF4L2, DCSTAMP, DCXR, DDIT4, DDOST, DDX11, DDX23, DEFB115,
DEFB131A, DEPDC1B, DISP3, DLST, DLX2, DMBX1, DMRT3, DNAH12, DNAJB11, DNAJC3, DNM3, DPPA2, DQX1, DRC11, DRC2, DRD1, DSG4, DSTN, DUSP13A, DYNLL2, ECH1, ECHS1, EEF2, EFCAB10, EFCAB12,
EFNA5, EFS, EIF2S3, EIF3CL, EIF3F, EIF3G, EIF3L, EIF4A2, EIF4G1, EIF4H, EME1, EMX1, ENO1, ENOX1, ENTPD2, EPB41, EPB41L1, EPGN, EPPK1, ERCC6L, ERLIN1, ERP29, ERP44, ESD, ETS1,
EVC2, EVX2, EXOC7, EYA2, FABP1, FAH, FAM161B, FAM163A, FAM177B, FAM187B, FAM217A, FANCB, FANCE, FBL, FBN2, FBXW10B, FFAR4, FGA, FGF9, FGFBP2, FGG, FHAD1, FJX1, FKBP5, FLOT1,
FMO3, FNDC11, FOXC2, FSCB, FTL, FTMT, FUS, FXYD1, FXYD4, FXYD5, FZD10, G6PC2, GABRA4, GABRB1, GAL3ST3, GAPDHS, GARIN6, GARS1, GATM, GBX2, GCSAML, GDF6, GDI2, GFAP, GFI1B,
GGN, GGT6, GJB5, GLIS1, GLO1, GLRA1, GLT6D1, GLYATL3, GNAL, GNAZ, GNRH2, GOLGA6L2, GOLGB1, GOLIM4, GOT2, GP5, GPHA2, GPR132, GPR139, GPR179, GPR45, GRAPL, GRIN2C, GRPEL1, GSR,
GSTA2, GSTA5, GSTO1, GTF3A, H1-6, H2AP, HACD3, HAP1, HARS1, HBA2, HBG1, HBZ, HCRT, HDLBP, HHIPL2, HIBADH, HLF, HMG20B, HMGB1, HMX2, HNRNPA1L2, HNRNPA2B1, HNRNPH2, HNRNPK, HOXA2,
HOXA6, HOXA7, HOXA9, HOXB9, HOXC10, HOXC5, HOXD11, HPD, HSD11B1, HSD17B11, HSD17B6, HSFX2, HSP90AA1, HSP90B1, HSPA12A, HSPA1B, HSPA1L, HSPA5, HSPD1, HTN1, HTN3, HTR1B, HTR1D, HYAL4, HYOU1,
IER2, IER3, IFNB1, IGF2BP3, IGSF21, IHO1, IL10, IL13RA1, IL17F, IL1RAPL1, IL25, IL4R, IL9R, ILF2, INCA1, INMT, INSM1, ITGA1, ITGA8, ITGB1, ITIH2, ITPR2, JPH3, KARS1, KASH5,
KAZALD1, KCNA10, KCNG1, KCTD8, KHDC1, KHDC3L, KIF21B, KIF6, KLF9, KLHL1, KLHL14, KLHL29, KLK12, KNCN, KRT1, KRT12, KRT13, KRT16, KRT18, KRT19, KRT2, KRT24, KRT26, KRT27, KRT28,
KRT3, KRT33B, KRT36, KRT37, KRT38, KRT5, KRT6A, KRT6B, KRT6C, KRT71, KRT72, KRT75, KRT77, KRT78, KRT79, KRT81, KRT82, KRT84, KRT85, KRTAP25-1, LAMP5, LBX1, LCE3D, LCE3E, LCE5A,
LCTL, LDHAL6B, LDHC, LENEP, LEUTX, LGALS12, LHFPL1, LHFPL7, LHX6, LIFR, LIX1, LKAAEAR1, LMAN1, LOC112694756, LPO, LRFN2, LRFN4, LRIT2, LRPAP1, LRRC3B, LRRC4B, LRRC72, LRRC73, LRRC74B, LRRN2,
LTK, LYG2, LYPD6, LYZL4, MAFA, MAGEB5, MANF, MAP3K19, MAPK11, MAPK4, MARCHF10, MAT1A, MBD3L3, MBD3L4, MBD3L5, MC4R, MCCC2, MCCD1, MDH1B, MDH2, MDM2, MEIOC, METTL21C, METTL24, MICB,
MINAR2, MKKS, MKX, MPEG1, MPO, MRAP, MRPL36, MRPL46, MRPL51, MS4A14, MS4A18, MS4A5, MS4A8, MSTN, MYB, MYBPC1, MYF5, MYF6, MYH1, MYH4, MYH8, MYOG, MYRFL, NACA, NARS1,
NCBP2L, NDST4, NELL1, NEUROD4, NEUROG2, NHLH1, NIPSNAP1, NKAIN2, NKX3-2, NLRP7, NLRP9, NMBR, NME2, NNMT, NNT, NOBOX, NONO, NOP58, NOXO1, NPFF, NPM1, NPS, NPSR1, NPTX1, NRIP3,
NRN1L, NT5DC4, NUB1, NUCB1, NUDC, NUMA1, NUP210L, NXNL2, NXPE4, OCIAD1, OIP5, OLA1, OR10A5, OR10D3, OR10Q1, OR10Z1, OR13C3, OR14K1, OR1K1, OR1S1, OR1S2, OR2D3, OR2M4, OR2T11, OR4C15,
OR4C3, OR4F3, OR4K1, OR4K15, OR4K17, OR4X2, OR51B2, OR51Q1, OR51T1, OR56B4, OR6K3, OR7C2, OR8U3, OTP, OVOL3, P2RY4, P4HB, PABPC1L2A, PABPC1L2B, PAGE3, PAH, PAPLN, PAPSS2, PAX9, PBLD,
PCARE, PCBP1, PCBP2, PCBP3, PCCA, PCDHB10, PCDHB12, PCED1B, PCYOX1, PCYT2, PDCD6IP, PDZRN4, PEAK3, PEBP1, PGBD1, PGBD4, PGM1, PGRMC1, PHACTR3, PHEX, PHF24, PHYH, PHYKPL, PIF1, PIM3,
PIMREG, PIPOX, PJVK, PKP1, PLA2G2D, PLB1, PLCB4, PLD4, PLGLB1, PLGLB2, PLK2, PLK5, PLXNC1, PM20D1, PMCH, PNCK, PNLIP, PNLIPRP1, PNOC, PNRC2, POM121L12, PON1, PON3, POTEB, POTEM,
PPARA, PPARGC1A, PPDPFL, PPEF1, PPEF2, PPIAL4A, PPIB, PPID, PPIF, PPP1R15B, PPP1R3F, PPP2R1A, PRDX2, PRKDC, PROX2, PRRC2A, PRSS53, PSMA6, PSMB1, PSMB11, PSME2, PTCH2, PTH2R, PTPRR, PYGL,
QARS1, QDPR, QPRT, QRFPR, RAB11A, RAN, RASGRF2, REG4, REM2, RETNLB, RFPL4A, RFPL4AL1, RHBDL1, RHOXF1, RIMS2, RIPPLY2, RLN3, RNASE11, RNASE4, RNASE9, RNASEK, RNF222, RPL10A, RPL11, RPL13A,
RPL19, RPL26, RPL27, RPL32, RPL5, RPL6, RPL7, RPL9, RPLP0, RPN1, RPN2, RPS12, RPS15A, RPS16, RPS18, RPS19, RPS3A, RPS5, RPS7, RPS9, RPSA, RRBP1, RTCB, RTL4, RTP5,
RUMY4, RXFP3, S100A5, S100A8, S100Z, S1PR5, SALL1, SAMD7, SARS1, SAXO5, SCGN, SCN1A, SCTR, SEC16A, SEC31A, SEL1L, SELENBP1, SELENOO, SEMA4F, SERF1A, SF3B2, SGO1, SH2D5, SH2D6, SHISA6,
SHISA9, SHMT2, SIGLECL1, SIM2, SIX1, SLC17A4, SLC22A14, SLC22A16, SLC22A24, SLC25A18, SLC25A39, SLC27A5, SLC2A7, SLC30A2, SLC35A4, SLC35F3, SLC44A4, SLC4A1, SLC4A9, SLC51B, SLC5A2, SLC6A5, SLC7A10, SLC7A3, SLFNL1,
SLITRK2, SMCHD1, SMCO3, SMIM14, SMR3B, SMTNL1, SNX9, SOD1, SORD, SOX1, SOX3, SOX8, SP100, SPACA9, SPANXN4, SPATA12, SPDYC, SPDYE3, SPEF1, SPINK9, SPMIP10, SPMIP8, SPSB3, SREBF1, SRPRA,
SRPRB, SRRM2, SRSF1, SSMEM1, STAC2, STAMBPL1, STATH, SUCLG1, SULT1A4, SUN3, SYAP1, SYNDIG1, TAAR1, TAAR5, TACR2, TACR3, TAFA2, TAFA3, TALDO1, TBX18, TCEAL4, TCF15, TCIM, TCP11X2, TDRD1,
TDRD10, TDRD12, TEKT2, TESPA1, TEX35, TFG, TGIF2LX, TGM4, TGM5, THRAP3, THSD1, TLCD2, TLR7, TLR9, TLX3, TM4SF4, TM9SF3, TMEM121B, TMEM132C, TMEM14B, TMEM151A, TMEM167A, TMEM200A, TMEM212, TMEM220,
TMEM233, TMEM26, TMEM266, TMEM59, TMEM74, TMIGD1, TMPRSS11B, TMPRSS13, TMT1A, TNFAIP1, TNFRSF13B, TNFRSF19, TNFRSF1A, TNFSF18, TNXB, TOGARAM2, TP53AIP1, TP53TG5, TPH2, TPI1, TPTE, TRAP1, TREML4, TRIM17, TRIM46,
TRIM59, TRIM61, TRIM72, TRPC1, TRPV5, TUBA3D, TWIST1, TXNL4A, U2SURP, UBE2K, UBE2U, UCHL5, UCP1, UCP3, UFL1, UGP2, UGT3A2, ULK1, UMAD1, UQCRC1, UQCRFS1, USP44, VN1R2, VRTN, WDR86,
WDR88, WFDC5, WNT6, XBP1, XKR3, XRCC6, XRN2, YPEL4, YWHAZ, ZBED8, ZDHHC12, ZDHHC15, ZDHHC9, ZFAND2A, ZG16B, ZGRF1, ZMYND10, ZNF132, ZNF280A, ZNF474, ZNF530, ZNF549, ZNF667, ZNF70, ZNF738,
ZNF763, ZNF80, ZNF804A, ZNF81, ZNHIT1, ZP2
